OV-90
Homo sapiens, Harmonizome dataset COSMIC Cell Line Gene CNV Profiles

Set type: cell line
Association: gene-cell line associations by copy number variation of gene across cell lines
Measurement: copy number variation by microarray

High copy number (41):
TAF4B, PSMA8, SS18, UBE2L3, PI4KAP2, TMEM191C, HIC2, RIMBP3C, POM121L8P, GGT2P, ZNF74, POM121L7P, BCRP2, MED15, SCARF2, KLHL22, TMEM191A, PI4KA, SNAP29, P2RX6P, POM121L4P, SLC7A4, SERPIND1, THAP7-AS1, THAP7,
LRRC74BNL, P2RX6, CRKL, LZTR1, AIFM3, ZNF521, CHST9, KCTD1, AQP4-AS1, CTAGE1, AQP4, GATA6, MIR4741, RBBP8, CDH2, BCR

Low copy number (4):
- TUSC7 (tumor suppressor candidate 7)
- OR52N5 (olfactory receptor family 52 subfamily N member 5)
- OR52N1 (olfactory receptor family 52 subfamily N member 1)
- ALG1L2 (ALG1 chitobiosyldiphosphodolichol beta-mannosyltransferase like 2)
